# Breast_Karlsson08_48genes

Organism: Homo sapiens
Source: GeneSigDB
Tissue: Breast
Study organism: Human
Platform: Operon/CapitalBio Corporation 21329
Source paper: PMID 18778486, TableS41

Additional file 4 Wang's genes in our material. Gene symbol and accession number for the genes in Wang's gene list found in our data.

Genes (48):
- ABLIM1 (actin binding LIM protein 1)
- ACOT11 (acyl-CoA thioesterase 11)
- ANAPC15 (anaphase promoting complex subunit 15)
- ARHGDIB (Rho GDP dissociation inhibitor beta)
- ATAD2 (ATPase family AAA domain containing 2)
- BCL2L14 (BCL2 like 14)
- BICD1 (BICD cargo adaptor 1)
- C3 (complement C3)
- CAPN2 (calpain 2)
- CCNE2 (cyclin E2)
- CD44 (CD44 molecule (IN blood group))
- CENPU (centromere protein U)
- CEP57 (centrosomal protein 57)
- CLN8 (CLN8 transmembrane ER and ERGIC protein)
- CNKSR1 (connector enhancer of kinase suppressor of Ras 1)
- COL2A1 (collagen type II alpha 1 chain)
- DUSP4 (dual specificity phosphatase 4)
- EEF1A2 (eukaryotic translation elongation factor 1 alpha 2)
- FEN1 (flap structure-specific endonuclease 1)
- FKBP2 (FKBP prolyl isomerase 2)
- GABRQ (gamma-aminobutyric acid type A receptor subunit theta)
- GFOD2 (Gfo/Idh/MocA-like oxidoreductase domain containing 2)
- GOLM1 (golgi membrane protein 1)
- GTSE1 (G2 and S-phase expressed 1)
- H4C8 (H4 clustered histone 8)
- IL18 (interleukin 18)
- MAG (myelin associated glycoprotein)
- METTL25B (methyltransferase like 25B)
- MYRF (myelin regulatory factor)
- NCAPG2 (non-SMC condensin II complex subunit G2)
- OR12D2 (olfactory receptor family 12 subfamily D member 2)
- ORC3 (origin recognition complex subunit 3)
- PARP4 (poly(ADP-ribose) polymerase family member 4)
- PLK1 (polo like kinase 1)
- PPP1CC (protein phosphatase 1 catalytic subunit gamma)
- PSMC2 (proteasome 26S subunit, ATPase 2)
- RFX7 (regulatory factor X7)
- RPS4X (ribosomal protein S4 X-linked)
- SAT1 (spermidine/spermine N1-acetyltransferase 1)
- SLC35A1 (solute carrier family 35 member A1)
- SMC4 (structural maintenance of chromosomes 4)
- SUPT16H (SPT16 homolog, facilitates chromatin remodeling subunit)
- TACC2 (transforming acidic coiled-coil containing protein 2)
- TNFSF13 (TNF superfamily member 13)
- UCKL1 (uridine-cytidine kinase 1 like 1)
- YIF1A (Yip1 interacting factor homolog A, membrane trafficking protein)
- ZCCHC8 (zinc finger CCHC-type containing 8)
- ZFP36L2 (ZFP36 like 2 zinc finger CCCH-type)
